Relations of Homo sapiens YIPF6 in curated interaction databases, through Pathway Commons

YIPF6 interacts with ACOT7 (HPRD) [PMID 16189514]; ADGRE5 (IntAct/BioGRID) [PMID 28514442, 33961781]; APOL2 (IntAct/BioGRID) [PMID 32296183]; AQP2 (IntAct/BioGRID) [PMID 32296183]; AQP6 (IntAct/BioGRID) [PMID 32296183]; ARL13B (IntAct/BioGRID) [PMID 32296183]; ATP6V0E1 (IntAct/BioGRID) [PMID 32296183]; BCAR1 (BioGRID) [PMID 33001583]; BSCL2 (BioGRID) [PMID 33961781]; CCDC47 (BioGRID) [PMID 35271311]; CD79A (IntAct/BioGRID) [PMID 32296183]; CGRRF1 (IntAct/BioGRID) [PMID 32296183]; CISD2 (IntAct/BioGRID) [PMID 32296183]; CLN8 (BioGRID) [PMID 23142642]; CNR2 (IntAct/BioGRID) [PMID 32296183]; CPLX4 (IntAct/BioGRID) [PMID 32296183]; CRB3 (IntAct/BioGRID) [PMID 32296183]; CREB3L1 (IntAct/BioGRID) [PMID 32296183]; CREB3L3 (IntAct/BioGRID) [PMID 32296183]; CXorf66 (IntAct/BioGRID) [PMID 32296183]; CYSLTR2 (IntAct/BioGRID) [PMID 28298427]; EBP (IntAct/BioGRID) [PMID 32296183]; EFNA5 (IntAct/BioGRID) [PMID 32296183]; ELAVL1 (BioGRID) [PMID 19322201]; ELOVL4 (IntAct/BioGRID) [PMID 32296183].
YIPF6 interacts with ERGIC3 (IntAct/BioGRID) [PMID 32296183]; F2RL1 (IntAct/BioGRID) [PMID 28298427]; FAM209A (IntAct/BioGRID) [PMID 32296183]; FCER1G (BioGRID) [PMID 32296183]; FFAR1 (BioGRID) [PMID 33961781]; FFAR2 (IntAct/BioGRID) [PMID 32296183]; FKBP7 (IntAct/BioGRID) [PMID 32296183]; GJA5 (IntAct/BioGRID) [PMID 32296183]; GJA8 (IntAct/BioGRID) [PMID 32296183]; GJB1 (IntAct/BioGRID) [PMID 32296183]; GPR101 (IntAct/BioGRID) [PMID 32296183]; GPR152 (IntAct/BioGRID) [PMID 32296183]; GPR35 (BioGRID) [PMID 33961781]; GPR42 (IntAct/BioGRID) [PMID 32296183]; GPRC5B (BioGRID) [PMID 33961781]; GPX8 (IntAct/BioGRID) [PMID 32296183]; HNRNPH1 (BioGRID) [PMID 26760575]; HSD17B11 (IntAct/BioGRID) [PMID 32296183]; IL10RA (IntAct/BioGRID) [PMID 32296183]; IL1RL1 (IntAct/BioGRID) [PMID 32296183]; IL27RA (IntAct/BioGRID) [PMID 32296183]; JKAMP (IntAct/BioGRID) [PMID 32296183]; KCNE3 (BioGRID) [PMID 33961781]; KCNJ6 (IntAct/BioGRID) [PMID 32296183]; KCNK5 (IntAct/BioGRID) [PMID 32296183].
YIPF6 interacts with LMNA (BioGRID) [PMID 24623722]; LPAR1 (BioGRID) [PMID 33961781]; LPAR2 (BioGRID) [PMID 33961781]; LRRC25 (IntAct/BioGRID) [PMID 32296183]; LRRC3B (IntAct/BioGRID) [PMID 32296183]; LRRC4C (IntAct/BioGRID) [PMID 32296183]; LY6G6C (IntAct/BioGRID) [PMID 32296183]; LYVE1 (IntAct/BioGRID) [PMID 32296183]; MFSD14B (IntAct/BioGRID) [PMID 32296183]; MFSD5 (IntAct/BioGRID) [PMID 32296183]; MMD (IntAct/BioGRID) [PMID 32296183]; MS4A3 (IntAct/BioGRID) [PMID 32296183]; MTIF3 (IntAct/BioGRID) [PMID 32296183]; NDUFAF1 (IntAct/BioGRID) [PMID 32296183]; ODF4 (IntAct/BioGRID) [PMID 32296183]; P2RY2 (BioGRID) [PMID 33961781]; PDZK1IP1 (IntAct/BioGRID) [PMID 32296183]; PROM1 (IntAct) [PMID 23084749]; PSCA (BioGRID) [PMID 32296183]; RAET1L (IntAct/BioGRID) [PMID 32296183]; RETREG3 (IntAct/BioGRID) [PMID 32296183]; RHCG (IntAct/BioGRID) [PMID 32296183]; RNF185 (IntAct/BioGRID) [PMID 32296183]; SLC10A1 (IntAct/BioGRID) [PMID 32296183]; SLC10A6 (IntAct/BioGRID) [PMID 32296183].
YIPF6 interacts with SLC12A7 (IntAct/BioGRID) [PMID 32296183]; SLC17A8 (IntAct/BioGRID) [PMID 32296183]; SLC18A1 (IntAct/BioGRID) [PMID 32296183]; SLC1A1 (BioGRID) [PMID 33961781]; SLC30A4 (IntAct/BioGRID) [PMID 32296183]; SLC30A8 (IntAct/BioGRID) [PMID 32296183]; SLC35C2 (IntAct/BioGRID) [PMID 32296183]; SLC38A7 (IntAct/BioGRID) [PMID 32296183]; SLC39A1 (IntAct/BioGRID) [PMID 32296183]; SLC39A2 (IntAct/BioGRID) [PMID 32296183]; SLC7A1 (IntAct/BioGRID) [PMID 28514442, 33961781]; SLC7A14 (IntAct/BioGRID) [PMID 32296183, 33961781]; SLC7A8 (IntAct/BioGRID) [PMID 32296183]; SLC9A6 (BioGRID) [PMID 33961781]; SPPL2B (IntAct/BioGRID) [PMID 28514442, 33961781]; SSMEM1 (IntAct/BioGRID) [PMID 32296183]; STOM (IntAct/BioGRID) [PMID 32296183]; TCTA (IntAct/BioGRID) [PMID 32296183]; THAP4 (IntAct/BioGRID) [PMID 32296183]; TMEM106C (IntAct/BioGRID) [PMID 32296183]; TMEM11 (IntAct/BioGRID) [PMID 32296183]; TMEM130 (IntAct/BioGRID) [PMID 32296183]; TMEM14B (IntAct/BioGRID) [PMID 32296183]; TMEM237 (IntAct/BioGRID) [PMID 32296183]; TMEM31 (BioGRID) [PMID 32296183].
YIPF6 interacts with TMEM41B (BioGRID) [PMID 30352685]; TMEM71 (IntAct/BioGRID) [PMID 32296183]; TMX2 (IntAct/BioGRID) [PMID 32296183]; TP53 (BioGRID) [PMID 32807901]; TPST2 (BioGRID) [PMID 33961781]; TRARG1 (BioGRID) [PMID 32296183]; TRHR (IntAct/BioGRID) [PMID 32296183]; TVP23B (IntAct/BioGRID) [PMID 32296183]; ULBP2 (IntAct/BioGRID) [PMID 32296183]; UNK (BioGRID) [PMID 25737280]; VIPR1 (BioGRID) [PMID 33961781]; WLS (IntAct) [PMID 28734904, 31286866]; YIPF1 (IntAct/BioGRID) [PMID 25416956, 28514442, 32296183, 33961781]; YIPF2 (IntAct/BioGRID) [PMID 16189514, 25416956, 32296183].